Organism: Homo sapiens
Source: ChEA3 tissue library, prostate
Content: genes co-expressed with the factor in samples of this tissue

Co-expressed genes (300):
ZNF33B, SHPRH, TAS2R30, AC092881.1, PFN1P2, NOTCH2NLA, N4BP2L2, MFSD1P1, ZNF587B, TVP23C, MDM4, ZNF562, PHC3, RGPD6, NME9, ZNF37A, KRABD5, AL596220.1, ATXN3, LHFPL5, AKR1B15, RP11-1264N5.1, RP11-226E21.4, NKTR, NPIPB4,
CFAP70, GK5, RP11-1023L17.1, MPV17L, SLC25A27, ZNF493, PRSS48, ZNF37BP, GCC2, ABCA5, RP11-437B10.1, REV3L, RP11-22B10.3, AMN1, AC009060.1, RP11-347C12.1, SPDYA, ZNF586, AGO3, ZNF621, PBX1, PBOV1, TAB3, AF111168.1, INSYN2A,
LRRTM2, TTC3, ZNF841, ZNF814, SMAD2, ZNF587, STAG3, ACSM2B, ARL17B, GOLGB1, ARID1B, ZBTB37, SYNJ2BP, B4GALNT2, AC073333.1, ZNF708, MPDZ, PLEKHA5, ZMAT1, EFCAB13, CCDC125, TET2, ARHGAP12, BBIP1, TATDN1P1,
RP11-9J18.1, CACNB2, CFLAR, HSPD1P11, TSHZ2, RP11-124L9.2, SMG1, RORA, GPATCH2L, USF3, TTC14, NEDD4, AC074141.3, LRP2BP, CATSPER2, AC026248.1, MLYCD, BRWD1, FRA10AC1, INTS6, SBF2, UBN2, DYNAP, ZNF891, ZNF224,
ZNF559-ZNF177, DPY19L3, ASH1L, SLF2, ERVW-1, POU5F2, ZNF233, TXLNGY, DIP2C-AS1, GOLGA2P5, HOOK3, LRRN3, MBD5, CC2D2A, ANKRD36, CARINH, ZNF417, ZBTB20, ALG13, LINC02898, ZNF507, ZFP14, CFAP44, ACSM2A, CEP43,
RP11-15J10.8, DDX3P1, LPP, FARP1, GOLGA4, SECISBP2, FBXL2, SMG1P7, INO80D, PNISR, RP11-274B21.1, ENOSF1, MRTFB, GPR18, NHLRC2, PDE6A, FAM47E, ATF7IP, ANKLE1, ICA1L, ZNF571, ESRRG, SLC18A1, DDX17, AC010240.2,
AC109486.1, TET1, AL136097.1, NHLRC3, CA5B, ELK4, TRIM13, ZNF280D, PLA2R1, ABI2, BAZ2B, RC3H1, GPR21, TUT4, ZKSCAN8, PAPPA, SLC68A2P, MTCO1P28, ZNF875, AC017081.1, AC017081.3, HLA-DQA1, BMS1P1, SPDYE15, TEX9,
ZNF577, SPATA31G1, BRAF, RP11-455G16.1, RBM47, ZNF667, AHI1, CLEC2D, REL, ODF2L, MYSM1, LRRK1, TSPAN19, ZSCAN30, ZNF277, CPLANE1, FGF13, SENP6, GPM6B, NOPCHAP1, EPC1, DMD, NXNL2, SCAF11, NFIB,
TSSC2, OR11A1, RP11-225N10.3, ZNF470, RGPD8, CLN5, MYO9A, RUFY3, TIGD1, ACOT11, FAM241A, KATNAL2, LRRC37A3, RP11-2J18.1, TRIM44, ZNF83, MTMR10, C12orf76, RP11-667K14.8, NPIPB9, CYB5R4, MED28, CHD2, AL023806.1, ZNF519,
CSPG4P12, ZNF721, PTCHD1, POLR2J3, AC079753.4, GALR1, SPATA6L, NPAP1, TMEM212, ZNF790, NAPG, GSG1, EFHC1, TRIM33, USP34, RGPD5, AC006116.20, SLC22A5, FRMD4A, OLA1P3, TNRC6B, ZNF117, RPL7L1P10, ZNF26, VMP1,
ALG11, MACROD2, LPAL2, ZNF776, WDR27, PPIP5K2, ARIH1, GPR183, PARP11, FSIP2, AP000347.2, AAK1, NBPF9, RAB3IP, RP11-75A9.3, MYORG, ZNF439, LRCH1, ZNF333, ZNF483, WHAMMP2, ALPK1, MACF1, SPDYE10, CENPC,
TRIM38, DMTF1, CDRT4, C4BPB, PSMG4, RPAP2, RP11-453N18.1, ATF7IP2, POC1B, KANSL1L, RUFY2, ZNF85, TPH2, LRP6, DDHD1, ECHDC2, RP11-188C12.2, PPP1R12B, FAM111A, APOL4, ZNF528, PCF11, UNC80, RP4-673D20.3, KLRD1

Transcription factor: ZNF33A (zinc finger protein 33A)
